Organism: Arabidopsis thaliana
Source: miEAA, miRBase Family precursor

microRNAs (2):
- ath-MIR2111b
- ath-MIR2111a

microRNA set: MIR2111
